Organism: Homo sapiens
Source: Enrichr library GeDiPNet 2023
Set type: genes associated with a disease
Resource: http://gedipnet.bicnirrh.res.in/

Genes (15):
- AKT1 (AKT serine/threonine kinase 1)
- AKT2 (AKT serine/threonine kinase 2)
- CDKN1C (cyclin dependent kinase inhibitor 1C)
- GNAQ (G protein subunit alpha q)
- H19 (H19 imprinted maternally expressed transcript)
- H19-ICR
- HRAS (HRas proto-oncogene, GTPase)
- IGF2 (insulin like growth factor 2)
- KCNQ1 (potassium voltage-gated channel subfamily Q member 1)
- KCNQ1OT1 (KCNQ1 opposite strand/antisense transcript 1)
- KRAS (KRas proto-oncogene, GTPase)
- NRAS (NRAS proto-oncogene, GTPase)
- PIK3CA (phosphatidylinositol-4,5-bisphosphate 3-kinase catalytic subunit alpha)
- PTEN (phosphatase and tensin homolog)
- RNF125 (ring finger protein 125)

Gene set: Congenital Hemihypertrophy
